pancreas_Miyake06_52genes
Homo sapiens, GeneSigDB

Table 1 Fifty-two genes were examined using customized cDNA array 

Tissue: Pancreas
Study organism: Human
Platform: Custom cDNA Array
Source paper: PMID 16699793, Table11

Genes (51):
- FPGS (folylpolyglutamate synthase)
- HPRT1 (hypoxanthine phosphoribosyltransferase 1)
- IMPDH1 (inosine monophosphate dehydrogenase 1)
- TOP1 (DNA topoisomerase I)
- POLD1 (DNA polymerase delta 1, catalytic subunit)
- LIG1 (DNA ligase 1)
- SOD2 (superoxide dismutase 2)
- POLB (DNA polymerase beta)
- UNG (uracil DNA glycosylase)
- GAPDH (glyceraldehyde-3-phosphate dehydrogenase)
- HSPB1 (heat shock protein family B (small) member 1)
- DCK (deoxycytidine kinase)
- TP53 (tumor protein p53)
- ADK (adenosine kinase)
- SLC29A1 (solute carrier family 29 member 1 (Augustine blood group))
- TOP2B (DNA topoisomerase II beta)
- TOP2A (DNA topoisomerase II alpha)
- CDA (cytidine deaminase)
- ABCB1 (ATP binding cassette subfamily B member 1)
- PARP1 (poly(ADP-ribose) polymerase 1)
- TYMP (thymidine phosphorylase)
- RRM2 (ribonucleotide reductase regulatory subunit M2)
- PCNA (proliferating cell nuclear antigen)
- UMPS (uridine monophosphate synthetase)
- NT5E (5'-nucleotidase ecto)
- VEGFB (vascular endothelial growth factor B)
- RPS9 (ribosomal protein S9)
- SOD1 (superoxide dismutase 1)
- PRPS1 (phosphoribosyl pyrophosphate synthetase 1)
- XRCC1 (X-ray repair cross complementing 1)
- E2F1 (E2F transcription factor 1)
- UPP1 (uridine phosphorylase 1)
- RRM1 (ribonucleotide reductase catalytic subunit M1)
- CMPK1 (cytidine/uridine monophosphate kinase 1)
- LIG4 (DNA ligase 4)
- ACTB (actin beta)
- NME1 (NME/NM23 nucleoside diphosphate kinase 1)
- UCK2 (uridine-cytidine kinase 2)
- SLC29A2 (solute carrier family 29 member 2)
- SLC35G6 (solute carrier family 35 member G6)
- DCTD (dCMP deaminase)
- TYMS (thymidylate synthetase)
- ITGA3 (integrin subunit alpha 3)
- TK1 (thymidine kinase 1)
- MTHFD1 (methylenetetrahydrofolate dehydrogenase, cyclohydrolase and formyltetrahydrofolate synthetase 1)
- APRT (adenine phosphoribosyltransferase)
- DPYD (dihydropyrimidine dehydrogenase)
- ERCC1 (ERCC excision repair 1, endonuclease non-catalytic subunit)
- ABCC1 (ATP binding cassette subfamily C member 1 (ABCC1 blood group))
- CTPS1 (CTP synthase 1)
- LIG3 (DNA ligase 3)
